# i band

Organism: Homo sapiens
Source: Harmonizome dataset GO Cellular Component Annotations 2015
Set type: cellular component

A region of a sarcomere that appears as a light band on each side of the Z disc, comprising a region of the sarcomere where thin (actin) filaments are not overlapped by thick (myosin) filaments; contains actin, troponin, and tropomyosin; each sarcomere includes half of an I band at each end. (Gene Ontology, GO_0031674)

Genes (17):
- ACTC1 (actin alpha cardiac muscle 1)
- ALDOA (aldolase, fructose-bisphosphate A)
- ANKRD1 (ankyrin repeat domain 1)
- ANKRD2 (ankyrin repeat domain 2)
- BIN1 (bridging integrator 1)
- CACNA1S (calcium voltage-gated channel subunit alpha1 S)
- CASQ1 (calsequestrin 1)
- CFL2 (cofilin 2)
- FERMT2 (FERM domain containing kindlin 2)
- KAT2B (lysine acetyltransferase 2B)
- MTM1 (myotubularin 1)
- MYL3 (myosin light chain 3)
- MYPN (myopalladin)
- NEBL (nebulette)
- RYR1 (ryanodine receptor 1)
- TCAP (titin-cap)
- TTN (titin)

Link: http://amigo.geneontology.org/amigo/term/GO:0031674
